# Coxiella burnetii Infection

Organism: Homo sapiens
Source: DisGeNET, all sources
Class: Disease or Syndrome

Score 0.3 or more (5):
DHCR24 HMGCR LDLR LSS FLOT1

Score below 0.1, mostly text-mined (1):
- TNF (tumor necrosis factor)

UMLS: C2973787
